# spondylocostal dysostosis 3

Organism: Mus musculus
Source: Alliance of Genome Resources disease annotations
Evidence codes: IEA electronic annotation

A spondylocostal dysostosis that has material basis in homozygous or compound heterozygous mutation in the LFNG gene on chromosome 7p22.3.

Associated genes (1):
- Lfng (LFNG O-fucosylpeptide 3-beta-N-acetylglucosaminyltransferase): implicated via orthology, IEA based on LFNG (Hsa)

Identifier: DOID:0112361
Synonyms: SCDO3; spondylocostal dysostosis 3, autosomal recessive
Parent terms: is a Spondylocostal Dysostosis, Autosomal Recessive
